Organism: Homo sapiens
Source: KEA3, PhosphoNetworks.rawKSI library
Content: substrates found on protein microarrays (PhosphoNetworks)

Substrates (58):
CBL NUAK1 KHDRBS2 NEK3 ZNF398 HLCS CDKL3 MAPK1 LUZP1 FIP1L1 CTTN CLASRP STUB1 ULK2 VHL HIRIP3 CLK1 FGR PRKAR1A FAM110D NEUROD1 RSBN1 RBM17 ZHX1 ASAP3
METTL3 NEK8 RXRG HCLS1 MDM4 SSBP4 PPP2R5D GPBP1L1 NOL7 RAG2 SRA1 PGM1 LAS1L PRKCD CSRP3 PRICKLE3 EIF4B ASAP2 CRK GSN SFMBT1 CHGB PER3 WDR45B NDUFB4
TBC1D10B HOXC8 EZH1 EXOSC7 MYRF BMX ECHS1 HAGH

Kinase: TTBK2 (tau tubulin kinase 2)
